GO0045821 positive regulation of glycolysis
Homo sapiens, miEAA, miRWalk GO mature

microRNAs (27):
- hsa-let-7b-5p
- hsa-miR-106b-3p
- hsa-miR-107
- hsa-miR-128-3p
- hsa-miR-130b-3p
- hsa-miR-138-5p
- hsa-miR-148b-3p
- hsa-miR-182-5p
- hsa-miR-18a-5p
- hsa-miR-192-5p
- hsa-miR-199b-5p
- hsa-miR-19b-3p
- hsa-miR-20a-5p
- hsa-miR-20b-5p
- hsa-miR-26b-5p
- hsa-miR-27a-3p
- hsa-miR-29b-3p
- hsa-miR-30a-5p
- hsa-miR-30e-5p
- hsa-miR-324-5p
- hsa-miR-335-5p
- hsa-miR-33a-5p
- hsa-miR-424-5p
- hsa-miR-519c-3p
- hsa-miR-652-3p
- hsa-miR-877-3p
- hsa-miR-98-5p
